# mir-9855

Organism: Sus scrofa
Source: miEAA, miRBase Family precursor

microRNAs (2):
ssc-mir-9855-1 ssc-mir-9855-2
